GO term: aldehyde dehydrogenase [NAD(P)+] activity
Species: Aspergillus nidulans FGSC A4
Database: Gene Ontology annotations
Description: Catalysis of the reaction: an aldehyde + NAD(P)+ + H2O = an acid + NAD(P)H + H+.
Identifier: GO:0004030
Parent terms: is a oxidoreductase activity, acting on the aldehyde or oxo group of donors, NAD or NADP as acceptor
Child terms with annotated genes: aldehyde dehydrogenase (NAD+) activity (37); L-aminoadipate-semialdehyde dehydrogenase [NAD(P)+] activity (2); aldehyde dehydrogenase (NADP+) activity (1)
Aspect: molecular function
Evidence codes: IMP mutant phenotype

Genes annotated directly (1):
- aldA: enables, IMP PMID:11102439

Further genes annotated to more specific terms (38):
aarA AN7799 ANIA_00740 ANIA_01430 ANIA_01541 ANIA_01585 ANIA_01689 ANIA_02116 ANIA_02225 ANIA_02396 ANIA_02506 ANIA_02987 ANIA_03205 ANIA_03495 ANIA_03573 ANIA_03829 ANIA_04050 ANIA_04054 ANIA_04126 ANIA_04820 ANIA_05368 ANIA_05435 ANIA_05644 ANIA_06022 ANIA_06636
ANIA_06931 ANIA_07141 ANIA_07315 ANIA_08985 ANIA_08988 ANIA_09034 ANIA_09198 ANIA_09278 ANIA_10011 ANIA_10269 ANIA_10602 ANIA_11105 prnC
